# T cell mediated cytotoxicity

Organism: Rattus norvegicus
Source: Gene Ontology annotations
Aspect: biological process
Evidence codes: IBA biological aspect of ancestor; IEA electronic annotation; ISO sequence orthology; ISS sequence or structural similarity

The directed killing of a target cell by a T cell through the release of granules containing cytotoxic mediators or through the engagement of death receptors.

Genes annotated directly (6):
- Ctsh (cathepsin H): involved in, ISS; IEA; ISO
- RT1-CE16 (RT1 class I, locus CE16): involved in, ISO
- Emp2 (epithelial membrane protein 2): involved in, ISS; ISO
- Ctsc (cathepsin C): involved in, IEA; ISO
- Prf1 (perforin 1): acts upstream of or within, ISO | involved in, IBA; ISO
- Mill1 (MHC I like leukocyte 1): involved in, ISO

Genes annotated directly: acts upstream of or within, ISO (6):
Ebag9, Gfus, Gzmb, Hprt1, LOC102553861, Stx11

Shown not to apply (2):
- Cadm1 (cell adhesion molecule 1): involved in, ISO
- Crtam (cytotoxic and regulatory T cell molecule): involved in, ISO

Further genes annotated to more specific terms (4):
Rab27a Snap23 Stxbp2 Vamp8

Identifier: GO:0001913
Synonyms: T cell mediated apoptosis; T cell mediated cell death; T cell mediated cell killing; T lymphocyte mediated cytotoxicity; T-cell mediated apoptosis; T-cell mediated cell death
Parent terms: is a leukocyte mediated cytotoxicity; is a T cell mediated immunity
Child terms with annotated genes: T cell mediated cytotoxicity directed against tumor cell target (1); cytotoxic T cell degranulation (5)
